GO term: regulation of cytosolic calcium ion concentration
Species: Xenopus tropicalis
Database: Gene Ontology annotations
Description: Any process involved in the maintenance of an internal steady state of calcium ions within the cytosol of a cell or between the cytosol and its surroundings.
Identifier: GO:0051480
Synonyms: calcium ion homeostasis in cytosol; cytosolic calcium ion concentration regulation; regulation of calcium ion concentration in cytosol
Parent terms: is a intracellular calcium ion homeostasis
Child terms with annotated genes: regulation of presynaptic cytosolic calcium ion concentration (2)
Aspect: biological process
Evidence codes: IBA biological aspect of ancestor

Genes annotated directly: involved in, IBA (20):
asph, atp2b1, atp2b2, atp2b3, calcb, cav1, cav2, cav3, cav3.2, LOC100488346, slc35g1, tmem178a, tmem64, trpc1, trpc2, trpc3, trpc4, trpc5, trpc6, XB5932841

Further genes annotated to more specific terms (2):
kcnh1, sv2b
